# increased large unstained cell number

Organism: Mus musculus
Source: Mouse Genome Informatics, Mammalian Phenotype annotations of single-gene genotypes

increased number of larger than normal cells which are unstained using routine blood count methodologies; large unstained cells (LUC) are larger than normal lymphocytes, and may be atypical lymphocytes, myeloperoxidase deficient cells or peroxidase negative blasts

Genes whose perturbation gives this phenotype (38):
- Il2ra (interleukin 2 receptor, alpha chain): Il2ra<tm1b(EUCOMM)Wtsi>/Il2ra<tm1b(EUCOMM)Wtsi>
- Rnf10 (ring finger protein 10): Rnf10<tm1b(KOMP)Wtsi>/Rnf10<tm1b(KOMP)Wtsi>
- Smoc1 (SPARC related modular calcium binding 1): Smoc1<tm1b(EUCOMM)Wtsi>/Smoc1<+>
- Sun2 (Sad1 and UNC84 domain containing 2): Sun2<tm1b(EUCOMM)Hmgu>/Sun2<tm1b(EUCOMM)Hmgu>
- Eps8l2 (EPS8-like 2): Eps8l2<tm1b(EUCOMM)Wtsi>/Eps8l2<tm1b(EUCOMM)Wtsi>
- Morc3 (microrchidia 3): Morc3<tm1b(EUCOMM)Hmgu>/Morc3<+>
- Slc28a3 (solute carrier family 28 (sodium-coupled nucleoside transporter), member 3): Slc28a3<em1(IMPC)H>/Slc28a3<em1(IMPC)H>
- Ahnak (AHNAK nucleoprotein): Ahnak<tm1b(KOMP)Mbp>/Ahnak<+>
- Bcl2l11 (BCL2 like 11): Bcl2l11<em1(IMPC)H>/Bcl2l11<em1(IMPC)H>
- Tfrc (transferrin receptor): Tfrc<em1(IMPC)H>/Tfrc<+>
- Ldb3 (LIM domain binding 3): Ldb3<tm2b(EUCOMM)Hmgu>/Ldb3<+>
- Rnd3 (Rho family GTPase 3): Rnd3<tm1b(EUCOMM)Hmgu>/Rnd3<+>
- Fdx2 (ferredoxin 2): Fdx2<em1(IMPC)Rbrc>/Fdx2<em1(IMPC)Rbrc>
- Trf (transferrin): Trf<em1(IMPC)Rbrc>/Trf<+>
- Col1a2 (collagen, type I, alpha 2): Col1a2<tm1b(EUCOMM)Wtsi>/Col1a2<tm1b(EUCOMM)Wtsi>
- Col4a5 (collagen, type IV, alpha 5): Col4a5<tm1b(EUCOMM)Wtsi>/Col4a5<tm1b(EUCOMM)Wtsi>
- Eif1ad (eukaryotic translation initiation factor 1A domain containing): Eif1ad<tm1b(EUCOMM)Hmgu>/Eif1ad<+>
- Epg5 (ectopic P-granules 5 autophagy tethering factor): Epg5<em1(IMPC)H>/Epg5<em1(IMPC)H>
- Mapkapk2 (MAP kinase-activated protein kinase 2): Mapkapk2<tm1b(EUCOMM)Hmgu>/Mapkapk2<tm1b(EUCOMM)Hmgu>
- Klhl29 (kelch-like 29): Klhl29<tm1b(EUCOMM)Hmgu>/Klhl29<+>
- Lcmt1 (leucine carboxyl methyltransferase 1): Lcmt1<em1(IMPC)Rbrc>/Lcmt1<+>
- Daam2 (dishevelled associated activator of morphogenesis 2): Daam2<tm1b(KOMP)Wtsi>/Daam2<tm1b(KOMP)Wtsi>
- Abce1 (ATP-binding cassette, sub-family E member 1): Abce1<tm1b(EUCOMM)Hmgu>/Abce1<+>
- Stat1 (signal transducer and activator of transcription 1): Stat1<tm2b(EUCOMM)Wtsi>/Stat1<tm2b(EUCOMM)Wtsi>
- Txlna (taxilin alpha): Txlna<tm1b(EUCOMM)Hmgu>/Txlna<+>; Txlna<tm1b(EUCOMM)Hmgu>/Txlna<tm1b(EUCOMM)Hmgu>
- Etv6 (ets variant 6): Etv6<em1(IMPC)Rbrc>/Etv6<+>
- Phb1 (prohibitin 1): Phb1<em1(IMPC)H>/Phb1<+>
- Lyn (Lyn proto-oncogene, Src family tyrosine kinase): Lyn<tm1b(EUCOMM)Hmgu>/Lyn<tm1b(EUCOMM)Hmgu>
- Col4a3 (collagen, type IV, alpha 3): Col4a3<tm1b(EUCOMM)Wtsi>/Col4a3<tm1b(EUCOMM)Wtsi>
- Mmrn1 (multimerin 1): Mmrn1<tm1b(EUCOMM)Hmgu>/Mmrn1<tm1b(EUCOMM)Hmgu>
- Tnfrsf1a (tumor necrosis factor receptor superfamily, member 1a): Tnfrsf1a<tm2b(EUCOMM)Wtsi>/Tnfrsf1a<tm2b(EUCOMM)Wtsi>
- Pts (6-pyruvoyl-tetrahydropterin synthase): Pts<tm1b(EUCOMM)Wtsi>/Pts<+>
- Ikzf5 (IKAROS family zinc finger 5): Ikzf5<tm1(KOMP)Wtsi>/Ikzf5<tm1(KOMP)Wtsi>
- Itch (itchy, E3 ubiquitin protein ligase): Itch<tm1b(EUCOMM)Hmgu>/Itch<tm1b(EUCOMM)Hmgu>
- Tnip1 (TNFAIP3 interacting protein 1): Tnip1<tm1b(EUCOMM)Hmgu>/Tnip1<tm1b(EUCOMM)Hmgu>
- Rgs2 (regulator of G-protein signaling 2): Rgs2<em1(IMPC)H>/Rgs2<+>
- Pdzd8 (PDZ domain containing 8): Pdzd8<tm1b(EUCOMM)Wtsi>/Pdzd8<+>
- Bscl2 (BSCL2 lipid droplet biogenesis associated, seipin): Bscl2<tm1b(EUCOMM)Hmgu>/Bscl2<tm1b(EUCOMM)Hmgu>

Identifier: MP:0012362
Synonyms: increased LUC number
Parent terms: is a increased lymphocyte cell number; is a abnormal large unstained cell number
